Organism: Homo sapiens
Source: Enrichr library Rummagene transcription factors
Set type: gene sets mined from supplementary tables of open-access papers
Resource: https://rummagene.com/

Genes (43):
- CRTC1 (CREB regulated transcription coactivator 1)
- WWC1 (WW and C2 domain containing 1)
- MCM4 (minichromosome maintenance complex component 4)
- METRN (meteorin, glial cell differentiation regulator)
- CCND3 (cyclin D3)
- WFS1 (wolframin ER transmembrane glycoprotein)
- FAH (fumarylacetoacetate hydrolase)
- APLP1 (amyloid beta precursor like protein 1)
- TNNT1 (troponin T1, slow skeletal type)
- TPD52L1 (TPD52 like 1)
- RNASEH2A (ribonuclease H2 subunit A)
- TMEM59L (transmembrane protein 59 like)
- JPH1 (junctophilin 1)
- MEST (mesoderm specific transcript)
- CCP110 (centriolar coiled-coil protein 110)
- ASF1B (anti-silencing function 1B histone chaperone)
- MEIS3P2 (Meis homeobox 3 pseudogene 2)
- LIG1 (DNA ligase 1)
- CLPTM1 (CLPTM1 regulator of GABA type A receptor forward trafficking)
- PLPPR2 (phospholipid phosphatase related 2)
- ERF (ETS2 repressor factor)
- KLHL2 (kelch like family member 2)
- ASAH1 (N-acylsphingosine amidohydrolase 1)
- EXPH5 (exophilin 5)
- NR3C1 (nuclear receptor subfamily 3 group C member 1)
- AREG (amphiregulin)
- ABCA2 (ATP binding cassette subfamily A member 2)
- CSK (C-terminal Src kinase)
- DHRS7B (dehydrogenase/reductase 7B)
- CACNG7 (calcium voltage-gated channel auxiliary subunit gamma 7)
- OIP5 (Opa interacting protein 5)
- KIF20A (kinesin family member 20A)
- VSIR (V-set immunoregulatory receptor)
- MPP2 (MAGUK p55 scaffold protein 2)
- TTK (TTK protein kinase)
- NOVA2 (NOVA alternative splicing regulator 2)
- KAZALD1 (Kazal type serine peptidase inhibitor domain 1)
- SH2D4A (SH2 domain containing 4A)
- AHR (aryl hydrocarbon receptor)
- DLX4 (distal-less homeobox 4)
- MEIS3P1 (Meis homeobox 3 pseudogene 1)
- DBP (D-box binding PAR bZIP transcription factor)
- MEIS3 (Meis homeobox 3)

Gene list: PMC10251551-12885 2023 11010 MOESM4 ESM.pdf-41-ENSG00000102554 KLF5
Study: PMC10251551
